DB
Homo sapiens, Harmonizome dataset GDSC Cell Line Gene Expression Profiles

disease: large cell lymphoma (Cell Line Ontology, CLO_0002709)

Set type: cell line
Association: gene-cell line associations by differential expression of gene across cell lines
Measurement: gene expression by microarray

High expression (380):
SLC35D1, ADORA2A, VEZT, RALGPS2, CD37, MYO9A, MFHAS1, SIGLEC5, SLC15A3, HIVEP3, PDE6D, OSBPL3, STAT5B, MAPK10, REL, GMIP, MYCBP2, AFF2, MEF2B, MYH11, HIBADH, MAU2, RGS13, ESR2, SUGP2,
MAP2K2, RGCC, KCNMB4, NECAB3, CRTAM, FLJ21369, FLCN, GATAD2A, SORL1, METAP2, PTPN18, IGLV6-57, CRHBP, GRHPR, LOC155060, LRCH3, LY9, HLA-DOB, ICAM3, MEN1, CRLF3, SLC35A1, MARCHF8, SLC25A23, PMS2P3,
CCDC22, BPTF, PRDM2, FCHSD2, TTN, POU2F2, STAP1, RAPGEF5, NCOA3, EZH1, CRYM, ITPR2, CNR2, ST3GAL2, MACROD1, SLC37A1, HDAC1, VPREB3, GNAZ, SOD1, IL10RA, LIPE, USP6NL, SCAF4, KCNK12,
CNR1, GDI2, LYRM4, LSM6, KLK3, KIAA0040, FER, PRR11, RGS7, PMS2P2, ATF7IP2, DAPP1, MAP4K1, ALOX5, SIPA1L3, LSM7, GCNT2, HIVEP1, PPP6R1, GPR17, KCNJ12, MYBL1, ZNF136, CD52, EEF1G,
HTR1A, PHLPP1, CD84, WDR19, ACAP2, MAPRE2, GDPD5, PLEKHF2, EIF3F, FCRL2, BCL6, TMC6, ADCK2, WIPI2, TAF4, GNGT2, NDRG3, CD79A, SMARCA4, KLHL4, SNX15, ARHGEF1, TESK2, MTUS2, BCL11A,
NLK, SYPL1, CSNK1G2, PTPRC, SSTR2, ELL3, CAMLG, PKIG, FCGR2B, ZDHHC18, KRIT1, IGSF9B, TMEM156, SGSM3, ST6GAL1, PEX6, RASSF2, MAP2K5, APBA3, SYNE1, KDM4B, ZNF611, SPI1, EEF2, SIRT3,
GGA2, PLCG2, SMARCB1, CYFIP2, UBE2O, CDK14, JRKL, CD79B, QTRT1, GABARAPL3, MAP4K2, EPS15, RASGRP1, DCLRE1C, TM6SF2, KRTAP4-7, ACTN3, PARP1, HMBOX1, DIP2A, KCTD7, AUTS2, MAST3, LYPLA1, RNF8,
IKZF1, RFX3, LRP4, CRY2, MICAL3, PRKCE, SLC25A6, PTDSS1, PRORP, REPS1, TSC22D3, COBLL1, CS, ALPK1, RNGTT, CCDC69, ECSIT, PRKY, EML3, RPS5, ZNF257, ZNF426, PMS2P1, EFNA2, TXNL1,
RECQL5, HAUS2, WDTC1, TRAF4, ZNF177, ILF3, FZR1, CLDN15, SOAT2, RPS25, RGS10, LSM14A, ZHX2, CCDC106, ZNF160, RUBCN, L3MBTL1, USP22, PEX1, NAT10, QRSL1, CD27, CCT8, RPS9, FBXO41,
MS4A1, MYO9B, DHTKD1, ZNF767P, ATP8B3, NOL12, MED12, CSNK2A2, NACC1, LRRK1, CD72, CKAP5, SMAP1, LTBP1, MCUB, UBR5, DENND1C, CTNNBL1, TFR2, PPP2R5C, NAT9, TGS1, VPS13C, CSH1, MMP11,
NSF, SCAMP5, TPCN1, PPP2R3B, MBTD1, GPR18, ZNF76, SCN4A, FGF22, LCN1, RPGRIP1, GGA3, PPP1R16B, LRRC37A, DEPDC5, TSC22D4, RPL10, TCL1B, LY86, SMARCD2, MAST2, ATF5, CYTH2, UXT, ZNF212,
SIRT2, NTN1, IQSEC1, IPO7, RPS13, HTR3A, PGS1, GJA3, PRKACB, CCDC25, EIF3B, PAK2, ZHX3, ZNF236, SLC27A5, NIPSNAP1, ASPSCR1, FOXP1, TNNI1, CD40, HMG20A, MED26, SLC43A1, GNB1L, VAV1,
RBM6, MBD2, TRAPPC6A, CUX1, ARHGAP25, GPR132, NARF, MEGF8, EPS15L1, BCL2, RPL28, GPLD1, TESPA1, PDE4C, CAMP, BHMT, KIR2DL5A, CYP39A1, YTHDC2, BCL7A, E2F5, SWAP70, POU2AF1, ARAP1, MARCHF1,
ZNF224, SUMO4, APBB1IP, TYK2, ACOT8, CEP135, MAPK12, ELOVL2, PACS1, ATP2B1, ANKRD26, RPS20, AKAP8L, ELAC2, CIRBP, INTS9, POLR1E, MAG, LRRTM4, EIF3G, ZNF276, PLCB2, APCS, RBM38, PDGFD,
ZMYM3, CARM1, SGTA, RBMX, TRIB2, ALKBH4, NONO, INPP5D, ROCK1, MCF2L2, SAFB, TNKS, PGLS, SCMH1, SCT, CELA2B, VAMP1, TRA2A, RASGRP3, FARP2, ZNF506, ABHD17A, F13A1, TBX6, RPIA,
ITGB1BP2, ZNF106, GARRE1, CD180, VPS37A

Low expression (311):
TP53BP2 RAPGEF2 CASP7 ZFAND5 LEPROT ARHGEF3 TXN DNAJC1 SLC25A11 P4HA2 CA5B NINJ1 NCK2 NAA35 GSE1 FNDC3B GALNT2 CREB3L2 TFG COPB2 KDM5B RAP2B CORO1C ADGRL1 RGL1
ELOVL6 CYC1 SMAD1 LIPA ZNF112 CRY1 WSB2 MID1IP1 CELSR1 ITM2B H2BC21 HEBP1 MYNN COMMD10 HOXC10 AGO2 LYST CDYL DPY19L1 SPATA7 SMOX HIVEP2 TSC22D1 THBS1 YES1
NRG1 LAMA2 MICA CSNK1A1 EPHB2 CAPN2 LIMD1 IFIT5 TRIM2 RPN1 MORC4 ARF4 CLIP4 EMC3 BTBD3 ZFYVE9 SPCS1 SERINC5 CFAP44 UBL3 TGFBR3 WNT2B CTSV DZIP1 GNPTAB
MYO1E VPS37B SLC25A21 CDKN1A TOR1B CLOCK PLEC PPP1R9A STK3 PTPN12 BMPR2 TST TNFRSF1A PURA CTDSP2 NFIL3 DLG5 MPST NECTIN2 ZSCAN31 ETV6 LEPR CSNK1G1 TDRD7 NCOA2
SPHK1 CEP170B ANO10 JARID2 TJP2 TIPARP ELK3 KPNA5 DMXL2 STEAP3 SLC26A2 CRABP2 ERP44 PDE12 CPOX CHPT1 CTSB LARP6 WWC3 EPHX1 CRTC3 PMEPA1 BMP8A PLXND1 SASH1
RDH5 PSMB6 HARS2 TPM2 AAK1 SAV1 SMAD7 CD58 TIMP2 KIFAP3 CNTN1 GALNT11 B4GALT5 LGALS3BP ATP1B1 PFN1 EPB41L2 BRIP1 TUFT1 CEP70 IL6ST UBC STX3 KDELR3 SV2C
MAPK6 KIFBP S100A6 SOCS2 TACC1 PRKCZ GTF2IRD1 NFIC RYBP PIEZO1 NDUFS5 NUDT4 SYNC GPATCH2 ASPH FMNL2 POMP TNFAIP2 HEXB RNASEL FBXO28 SRPRB LSR FBXL2 UBE2E1
TMC5 PON2 PSAP FAM117A PARL LRP6 SSR3 SPATS2L TNIK ASAP2 PGLYRP4 PLD1 ST7 SRSF8 PHACTR2 SEC13 SEMA4C ABTB2 PLSCR1 ATP5ME PLAC1 DSTN HACD1 ME1 GPR85
ANXA4 INPP5A CST3 F3 CDC50A CLCN5 PTPRK SOD2 YBX3 TENT5A BEX3 CAP2 GIPC1 GOLGA2 PALLD GATM ZZEF1 PPP2R3A PLXNB2 HSPA1B MAN1C1 GAS2L1 HSD3B1 AMBP DENND2B
FNBP1 TSPO FRMD4B KBTBD11 NUDT6 CARMIL1 DERA MOSPD1 DUSP5 PIR PPP3CA GAL GNAQ SOWAHC DOLK AVPI1 GPR107 CEMIP2 CDC14B PKD2 ZC3H14 ZMYND11 TMEM43 PHYH CCDC15
LY6G5C SYNPO2L NUS1P3 GLCE LGMN CKAP4 IFI6 RNF11 YAP1 ABCC2 MICALL2 SIPA1L1 TP53AIP1 PRO2964 BACE1 PAM RCN1 PEX11A GHITM CYFIP1 CDKN1B RAB20 ZNF74 HBEGF POU6F1
WDR1 ITGAV CYP3A5 CBR3 YIPF4 HOXC6 POU3F1 AGAP1 LPAR4 SURF1 YY2 ABCD3 SHTN1 UBE2G1 GPHN RARS1 RIPOR1 HEPH LY6E PLAAT4 PMCHL1 IL15RA CD1E ENTPD7 PPP1R26
HOMER1 ACVR2B STAG1 COPG1 FGF1 CADM4 KCTD3 FBXL8 EPHA2 TMEM39A CPA2
